# intellectual developmental disorder with seizures and dysmorphic facies

Organism: Homo sapiens
Source: Alliance of Genome Resources disease annotations
Evidence codes: IAGP association of genotype and phenotype

An autosomal dominant intellectual developmental disorder characterized by mildly impaired intellectual development, learning difficulties, and early-onset seizures that are well controlled by medication that has material basis in heterozygous mutation in the UNC13A gene on chromosome 19p13.

Associated genes (1):
- UNC13A (unc-13 homolog A): implicated, IAGP

Identifier: DOID:0061254
Parent terms: is a autosomal dominant intellectual developmental disorder
